CARDIAC MUSCLE
Homo sapiens, Enrichr library TISSUES Curated 2025

Set type: genes or proteins expressed in a tissue or cell type
Resource: https://tissues.jensenlab.org/Search

Genes (22):
- TNNI3 (troponin I3, cardiac type)
- PLA2G4F (phospholipase A2 group IVF)
- CAMK2D (calcium/calmodulin dependent protein kinase II delta)
- NEBL (nebulette)
- FHL2 (four and a half LIM domains 2)
- PDE4DIP (phosphodiesterase 4D interacting protein)
- STOML2 (stomatin like 2)
- ADCY5 (adenylate cyclase 5)
- RYR2 (ryanodine receptor 2)
- FKBP1B (FKBP prolyl isomerase 1B)
- HHATL (hedgehog acyltransferase like)
- TTR (transthyretin)
- TRIM55 (tripartite motif containing 55)
- ZFP28 (ZFP28 zinc finger protein)
- PDE3A (phosphodiesterase 3A)
- GJA1 (gap junction protein alpha 1)
- KCNA7 (potassium voltage-gated channel subfamily A member 7)
- TNNT2 (troponin T2, cardiac type)
- MEF2D (myocyte enhancer factor 2D)
- ATP2B4 (ATPase plasma membrane Ca2+ transporting 4)
- NCOA1 (nuclear receptor coactivator 1)
- RPL3L (ribosomal protein L3 like)
